Compound: bumetanide
Species: Homo sapiens
Database: DSigDB
Evidence: ChEMBL activity

Targets (3):
- HSD17B10 (hydroxysteroid 17-beta dehydrogenase 10): Potency 15848.9 nM; Potency 25118.9 nM
- KDM4E (lysine demethylase 4E): Potency 25118.9 nM
- NFE2L2 (NFE2 like bZIP transcription factor 2): Potency 5804.8 nM
